Gene set: r3 basal plate
Species: Mus musculus
Database: Enrichr library Allen Brain Atlas
Set type: genes expressed above or below the brain average in a brain structure
Resource: http://www.brain-map.org/

Up-regulated or higher (301):
A1bg, Aarsd1, Abca7, Abcc12, Abcc2, Abhd11, Abraxas2, Acrbp, Adamdec1, Adamts2, Adamtsl5, Adss1, Ahnak, Aldh16a1, Alkbh3, Allc, Alms1, Ambn, Ank1, Ankrd35, Anln, Anxa4, Anxa5, Ap3s2, Apba1,
Atmin, Atp5pf, Atp6v0a1, B3gat3, Bbs5, Bcan, Bcas3, Bckdk, Blmh, Blvra, Bpifb1, Brca2, C10ORF88, C14ORF37, C1ORF233, Ca13, Cabp7, Cacng1, Capn1, Carmil2, Cast, Ccdc127, Ccdc8, Cdh23, Cdh7,
Cdk2ap1, Cfap68, Chaf1a, Chaf1b, Chrm2, Cish, Clca2, Clic6, Clrn3, Col27a1, Col9a1, Coq7, Cotl1, Crebzf, Crhr1, Crip3, Crtac1, Cryba1, Csdc2, Cstb, Ddt, Dennd2c, Deptor, Dip2c, Dll1,
Dnd1, Dnlz, Edem1, Eef1d, Egf, Eif2b3, Elf4, Elmo1, Emd, Emilin2, Emp3, Ermp1, Esrrg, Esyt1, Etv6, Fabp3, Fam124b, Fam163a, Fam98c, Fan1, Fars2, Fastkd5, Fbxo32, Fez2, Fgfr1,
Fhip2a, Fibin, Fstl1, Galntl5, Gask1a, Gfi1b, Gfod1, Gfpt2, Ggct, Ghrhr, Glcci1, Glp1r, Glrx5, Gls, Gmps, Gpha2, Gpr137, Gprc5b, Grhpr, Gtf3c2, Gys1, Hapln4, Hecw1, Hgd, Hif3a,
Hlx, Hmga1, Hook3, Hsd17b7, Idh2, Il1rapl2, Il22ra1, Impg1, Insl5, Insl6, Ints3, Iqcj, Irx1, Irx2, Itgb5, Kank4, Kash5, Kctd9, Kdm2b, Krt16, Lama1, Ldlrap1, Liph, Lpcat1, Lrrc34,
Lrrc49, Lrrc69, Lrsam1, Mark4, Mcm3, Med27, Med31, Mgat5, Mns1, Mrap2, Mrpl45, Mrps22, Msto1, Mthfsd, Myo1a, Myo1c, Myom3, Ndst4, Ndufaf1, Nefl, Neu2, Nherf2, Nme5, Nr1h4, Nrip2,
Nudt1, Nup210, Nupr1, Oasl2, Oma1, Osbpl5, Osbpl6, P2rx2, P2rx6, Pacsin2, Paics, Pam16, Panx2, Paqr8, Pars2, Patz1, Pcbp3, Pcdhb16, Pcmtd1, Pdgfrl, Pdlim2, Pex14, Pfdn4, Pfkfb2, Pgghg,
Pglyrp2, Pgm3, Phf20, Phldb2, Phospho2, Pik3r4, Pirb, Pknox1, Plb1, Pld1, Plekhf2, Plg, Pnpla2, Pnpo, Pou2af3, Prr5, Qprt, Rab30, Rabepk, Rassf6, Rbm11, Rchy1, Rgs6, Rida, Rnd2,
Rnf115, Rnf152, Ropn1l, Rorc, Rragb, Rtn2, Sclt1, Scnn1g, Sec24a, Sema3e, Spp1, Shroom1, Sipa1l2, Slc17a2, Slc25a5, Slc27a4, Slc36a4, Slc6a12, Slc7a5, Snap91, Snrpd2, Spag1, Spata7, Spr, Sptlc3,
St3gal1, St3gal3, St6galnac4, Stat1, Stat2, Stk11ip, Stk3, Sytl4, Taf13, Tars1, Tas1r1, TAS2R7, Tbrg4, Tbxas1, Tcirg1, Tff3, Tfpi, Tle2, Tll1, Tmcc2, Tmed4, Tmem161b, Tnn, Tonsl, Top3b,
Tor1aip2, Tph2, Traf7, Trip4, Tsfm, Tssk4, Ttc9c, Tubgcp3, Upf2, Usp39, Usp48, Usp50, Utrn, Vars1, Vasp, Vps37a, Vsnl1, Wdr72, Wfdc1, Wnt3, Zcchc17, Zfp521, Zfyve19, Zhx1, ZNF384,
ZNF764

Down-regulated or lower (300):
Abhd15, Acap3, Adam12, Adcy2, Adcy5, Adgrl3, Ajap1, Aldob, Ankrd45, Ap4s1, Apbb1ip, Apoa1, Ar, Arhgap20, Arl4a, Astn1, Astn2, Atp2b4, Bag4, Bmp2k, Bmper, Btg2, C17ORF97, C1ORF95, C4ORF47,
C9ORF142, Ca11, Hpca, Cacna1g, Cacna1h, Cacnb1, Cacng8, Cadps2, Calb1, Camk1, Camk2a, Cbln1, Cbln4, Ccnd2, Cdc40, Cdh10, Cdh12, Cdh4, Cdk5r1, Celf3, Cep295nl, Cgref1, Clk4, Clstn2, Cnbp,
Cntn5, Coch, Col25a1, Col4a1, Cpne4, Cpne5, Cpne7, Crhr2, Csrnp3, Ctnnb1, Ctnnd2, Ctxn1, Cux2, Cxadr, Dbx2, Ddah1, DEFB116, Dgkh, Dhtkd1, Dlg2, Dlk2, Dnai3, Doc2b, Drc5, Dscaml1,
Dusp9, E2f5, Eef2kmt, Elfn1, Elmo2, Epha4, Ero1b, Esyt3, Ets2, Fads2, Fam120c, Fam81a, FCGR1A, Fgf13, Fkbp5, Fstl4, Fxyd6, Fxyd7, Fzd3, Gabrg3, Gad1, Gad2, Gal3st2, Galnt13, Galntl6,
Gap43, Gas7, Gins2, Gldc, Glmn, Gnai1, Gnai2, Gnb4, Gng2, Gpbp1, Gpr17, Gpr176, Gprasp1, Gramd4, Gria1, Gria2, Grid1, Grik2, Grk3, Grm1, Grm7, Gtf2a1, H2ac4, HIST1H2BO, Hnrnph3,
Hpcal4, Hrh3, Icam5, Id4, Il4ra, Inf2, INS, Itgb8, Iyd, Jund, Kcna4, Kcnip2, Kctd16, Khdrbs2, KIAA1107, Kirrel3, Klf5, Large1, Lepr, Lhx2, Lilra5, Limd2, Lingo3, Lratd1, Ltbr,
Ly6h, Lypd1, Lypd6, Man1a, Map3k10, Map3k15, Mapk4, Mef2c, Meig1, Met, Mmd, Mmp16, Mpp2, Mras, Mtch1, Mybpc3, Nat14, Ncf2, Necab1, Nedd4l, Neil2, Nek11, Nol4, Npas2, Npy1r,
Npy2r, Nr2f1, Nr2f2, Nr4a3, Nrtn, Nts, Nwd1, Opn1sw, Pcdh20, Pcdh8, Pcdha4, Pcdhga10, Pcdhga12, Pcdhga4, Pcdhga5, Pcdhga8, Pcdhga9, Pcdhgb1, Pcdhgb4, Pcdhgc4, Pdgfra, Pdilt, Pdlim5, Pdzrn4, Pea15a,
Phactr2, Pheta2, Pkdrej, Plcb1, Plpp5, Plxdc2, Pole, Pou2f2, Ppp2cb, Prkca, Prkcg, Prrg3, Psmd8, Ptchd3, Ptpn2, Ptpro, Ptprt, Ptprz1, Rab3c, Rapgefl1, Rasl11a, Rcan1, Rcn1, Rgr, Rims3, Rnh1,
Rorb, Rprm, Rtn4rl2, Rxfp3, S100a13, Samd14, Saxo2, Scn2a, Scn3b, Scube2, Sec61a1, Sema5a, Septin8, Serp2, Sf3b1, Shisa7, Shisal1, Sirpa, Ska1, Gda, Slc35f4, Slc36a2, Slc37a1, Slitrk1, Smarca1,
Sorcs2, Sox2, Sphk2, Sphkap, Spock3, Sra1, Srebf2, Srsf7, St14, Stag3, Stk32c, Susd4, Syngap1, Synpr, Syt10, Syt14, Syt16, Tac1, Tas2r131, Tbccd1, Tet1, Tmem132d, Tmem47, Tmem63c, Tmem91,
Tnik, Tnrc18, Tnrc6c, Traip, Trim45, Ttpal, Tub, Tusc3, Unc5d, Usp46, Vrk1, Zc3h14, Zdhhc14, Zdhhc17, Zdhhc2, Zfp365, Zfp451, Zfp512b, Zmym6, ZNF483, ZNF613, ZNF7, ZNF729, Zpbp
